Equus caballus: curated Gene Ontology annotations (part 6 of 6)
Source: UniProt-GOA
Evidence codes: EXP inferred from experiment; IDA direct assay; IMP mutant phenotype; IPI physical interaction; ISS sequence or structural similarity; NAS non-traceable author statement; TAS traceable author statement

positive regulation of skeletal muscle cell differentiation (biological process, GO:2001016)
- BMAL1: involved in, ISS

positive regulation of smooth muscle cell chemotaxis (biological process, GO:0071673)
- AIF1: involved in, ISS

positive regulation of smooth muscle cell proliferation (biological process, GO:0048661)
- SULF1: involved in, ISS
- AIF1: involved in, ISS

positive regulation of smooth muscle contraction (biological process, GO:0045987)
- F2R: involved in, ISS

positive regulation of steroid biosynthetic process (biological process, GO:0010893)
- CGA: involved in, ISS

positive regulation of stress fiber assembly (biological process, GO:0051496)
- EPHA1: involved in, ISS
- PAK1: involved in, ISS

positive regulation of stress-activated MAPK cascade (biological process, GO:0032874)
- TGFB2: involved in, ISS

positive regulation of superoxide anion generation (biological process, GO:0032930)
- TGFB1: involved in, ISS
- E0A923: involved in, ISS

positive regulation of synaptic transmission, glutamatergic (biological process, GO:0051968)
- CCL2: involved in, ISS

positive regulation of thyroid hormone generation (biological process, GO:2000611)
- HPN: involved in, ISS

positive regulation of timing of catagen (biological process, GO:0051795)
- TGFB2: involved in, ISS

positive regulation of toll-like receptor 9 signaling pathway (biological process, GO:0034165)
- TLR9: involved in, IDA PMID:25686612

positive regulation of transcription by RNA polymerase II (biological process, GO:0045944)
- TGFB1: involved in, ISS
- MYC: involved in, ISS
- PPARGC1A: involved in, ISS
- INHBA: involved in, ISS
- BMP2: involved in, ISS
- TFE3: involved in, ISS
- IL10: involved in, ISS
- TFAP2B: involved in, ISS
- E0A923: involved in, ISS
- VEGFA: involved in, ISS
- RUNX2: involved in, ISS
- TP53: involved in, ISS
- NKX3-1: involved in, ISS
- PSIP1: involved in, ISS
- AHI1: involved in, ISS
- MED1: involved in, ISS
- MITF (BHLH domain-containing protein): involved in, ISS
- CTNNB1: involved in, ISS
- Scx: involved in, ISS

positive regulation of transcription elongation by RNA polymerase II (biological process, GO:0032968)
- CCNT1: involved in, ISS

positive regulation of transcription initiation by RNA polymerase II (biological process, GO:0060261)
- MED1: involved in, ISS

positive regulation of transforming growth factor beta receptor signaling pathway (biological process, GO:0030511)
- HSP90AB1: involved in, ISS

positive regulation of tumor necrosis factor production (biological process, GO:0032760)
- B1AB88: involved in, ISS
- LEP: involved in, ISS

positive regulation of type II interferon production (biological process, GO:0032729)
- TLR9: involved in, ISS
- IL1B: involved in, ISS
- IL18: involved in, ISS

positive regulation of ubiquitin-dependent protein catabolic process (biological process, GO:2000060)
- CLU: involved in, ISS

positive regulation of urine volume (biological process, GO:0035810)
- Q8HZJ3: involved in, ISS
- HYAL3: involved in, ISS
- INPP5K: involved in, ISS

positive regulation of vascular endothelial growth factor receptor signaling pathway (biological process, GO:0030949)
- MT3: involved in, ISS

positive regulation of vascular permeability (biological process, GO:0043117)
- PDE2A: involved in, ISS

positive regulation of vasculogenesis (biological process, GO:2001214)
- CD34: involved in, ISS

positive regulation of vasoconstriction (biological process, GO:0045907)
- F2R: involved in, ISS

positive regulation of wound healing (biological process, GO:0090303)
- ANXA1: involved in, ISS

post-translational protein targeting to membrane, translocation (biological process, GO:0031204)
- HSPA5: involved in, ISS

potassium ion transmembrane transport (biological process, GO:0071805)
- HPN: involved in, ISS
- SLC9A9: involved in, ISS
- KCNK2: involved in, ISS

primordial germ cell migration (biological process, GO:0008354)
- CXADR: involved in, ISS

progesterone metabolic process (biological process, GO:0042448)
- CYP17A1: involved in, ISS

progesterone secretion (biological process, GO:0042701)
- INHBA: involved in, ISS

programmed cell death (biological process, GO:0012501)
- GSDME: involved in, ISS

prolactin secretion (biological process, GO:0070459)
- VIP: involved in, ISS

prostaglandin biosynthetic process (biological process, GO:0001516)
- PTGES: involved in, ISS
- PTGDS: involved in, ISS
- PLA2G4A: involved in, ISS
- PTGS2: involved in, ISS
- PTGIS: involved in, ISS

prostaglandin metabolic process (biological process, GO:0006693)
- A2T0Y1: involved in, ISS

prostaglandin secretion (biological process, GO:0032310)
- LEP: involved in, ISS

proteasome-mediated ubiquitin-dependent protein catabolic process (biological process, GO:0043161)
- BMAL1: involved in, ISS

protein N-linked glycosylation (biological process, GO:0006487)
- STT3A: involved in, ISS

protein autoprocessing (biological process, GO:0016540)
- CASP1: involved in, ISS

protein dephosphorylation (biological process, GO:0006470)
- DUSP29: involved in, ISS

protein destabilization (biological process, GO:0031648)
- F7BJD8: involved in, ISS

protein folding (biological process, GO:0006457)
- FKBP6: involved in, ISS
- PPIB: involved in, ISS
- CLU: involved in, ISS

protein homooligomerization (biological process, GO:0051260)
- C9: involved in, ISS

protein homotetramerization (biological process, GO:0051289)
- AQP2: involved in, ISS

protein localization to Golgi apparatus (biological process, GO:0034067)
- ARL1: involved in, ISS

protein localization to cell surface (biological process, GO:0034394)
- CTNNB1: involved in, ISS

protein localization to microtubule (biological process, GO:0035372)
- CRIPT: involved in, ISS (has input UniProtKB:F6Z169)

protein localization to plasma membrane (biological process, GO:0072659)
- INPP5K: involved in, ISS

protein stabilization (biological process, GO:0050821)
- APOA2: involved in, ISS
- CLU: involved in, ISS
- MT3: involved in, ISS

protein sumoylation (biological process, GO:0016925)
- SUMO1 (KIAA2012): involved in, ISS

protein targeting to lysosome involved in chaperone-mediated autophagy (biological process, GO:0061740)
- HSPA8: involved in, ISS

protein ubiquitination (biological process, GO:0016567)
- MDM2: involved in, ISS

protein-containing complex assembly (biological process, GO:0065003)
- CAPN3: involved in, ISS

proteoglycan biosynthetic process (biological process, GO:0030166)
- BMPR1B: involved in, ISS
- BMPR2: involved in, ISS

proteolysis (biological process, GO:0006508)
- CAPN3: involved in, ISS
- HPN: involved in, ISS
- F7BJD8: involved in, ISS
- MME: involved in, ISS

proton motive force-driven ATP synthesis (biological process, GO:0015986)
- MT-ATP6: involved in, ISS

proton transmembrane transport (biological process, GO:1902600)
- SLC9A9: involved in, IDA PMID:33118634
- MT-ATP6: involved in, ISS

proximal tubule development (biological process, GO:0072014)
- AQP11: involved in, ISS

purine nucleotide biosynthetic process (biological process, GO:0006164)
- OAS1: involved in, ISS

pyroptotic inflammatory response (biological process, GO:0070269)
- GSDME: involved in, ISS
- CASP1: involved in, ISS

reactive oxygen species metabolic process (biological process, GO:0072593)
- PLA2R1: involved in, ISS
- SOD1: involved in, ISS

receptor catabolic process (biological process, GO:0032801)
- TGFB1: involved in, ISS
- E0A923: involved in, ISS

receptor clustering (biological process, GO:0043113)
- MAGI2: involved in, ISS

receptor guanylyl cyclase signaling pathway (biological process, GO:0007168)
- NPPA: involved in, ISS

receptor internalization (biological process, GO:0031623)
- TFRC: involved in, ISS
- CAV1: involved in, ISS

receptor-mediated endocytosis (biological process, GO:0006898)
- PLA2R1: involved in, ISS

regulation of B cell differentiation (biological process, GO:0045577)
- TLR9: involved in, ISS

regulation of BMP signaling pathway (biological process, GO:0030510)
- TFAP2B: involved in, ISS

regulation of CD8-positive, alpha-beta cytotoxic T cell extravasation (biological process, GO:2000452)
- RIPK3: involved in, ISS

regulation of DNA-templated transcription (biological process, GO:0006355)
- BMAL1: involved in, ISS

regulation of RNA biosynthetic process (biological process, GO:2001141)
- MED1: involved in, ISS

regulation of Rho protein signal transduction (biological process, GO:0035023)
- PKP4: involved in, ISS

regulation of T cell mediated cytotoxicity (biological process, GO:0001914)
- RIPK3: involved in, ISS

regulation of actin cytoskeleton organization (biological process, GO:0032956)
- SLC4A2: involved in, ISS

regulation of activated T cell proliferation (biological process, GO:0046006)
- RIPK3: involved in, ISS

regulation of activation-induced cell death of T cells (biological process, GO:0070235)
- RIPK3: involved in, ISS

regulation of acute inflammatory response (biological process, GO:0002673)
- DNASE1: involved in, ISS PMID:29191910

regulation of adaptive immune response (biological process, GO:0002819)
- RIPK3: involved in, ISS

regulation of angiogenesis (biological process, GO:0045765)
- LEP: involved in, ISS

regulation of apoptotic process (biological process, GO:0042981)
- HSP90AA1: involved in, ISS

regulation of astrocyte differentiation (biological process, GO:0048710)
- QKI: involved in, ISS

regulation of behavior (biological process, GO:0050795)
- B1AB88: involved in, ISS
- AHI1: involved in, ISS

regulation of blood pressure (biological process, GO:0008217)
- RAMP2: involved in, ISS
- PTGS2: involved in, ISS
- NPPA: involved in, ISS

regulation of bone remodeling (biological process, GO:0046850)
- LEP: involved in, ISS

regulation of bone resorption (biological process, GO:0045124)
- SLC4A2: involved in, ISS

regulation of brood size (biological process, GO:0060378)
- TEKT3: acts upstream of positive effect, ISS

regulation of brown fat cell differentiation (biological process, GO:0090335)
- LEP: involved in, ISS

regulation of calcium ion import (biological process, GO:0090279)
- CTNNB1: involved in, ISS

regulation of canonical NF-kappaB signal transduction (biological process, GO:0043122)
- CAPN3: involved in, ISS

regulation of cartilage development (biological process, GO:0061035)
- Scx: involved in, ISS

regulation of cell cycle (biological process, GO:0051726)
- HSP90AB1: involved in, ISS
- LEP: involved in, ISS
- BMAL1: involved in, ISS

regulation of cell differentiation (biological process, GO:0045595)
- TFAP2B: involved in, ISS

regulation of cell migration (biological process, GO:0030334)
- Q52MQ6: involved in, ISS

regulation of cell population proliferation (biological process, GO:0042127)
- TGFB2: involved in, ISS
- CLU: involved in, ISS

regulation of cell shape (biological process, GO:0008360)
- B1AB88: involved in, ISS
- ANXA1: involved in, ISS
- HPN: involved in, ISS
- VEGFA: involved in, ISS

regulation of cellular senescence (biological process, GO:2000772)
- BMAL1: involved in, ISS

regulation of centriole-centriole cohesion (biological process, GO:0030997)
- CTNNB1: involved in, ISS

regulation of centromeric sister chromatid cohesion (biological process, GO:0070602)
- CTNNB1: involved in, ISS

regulation of circadian sleep/wake cycle, sleep (biological process, GO:0045187)
- PTGDS: involved in, ISS

regulation of cytokine production (biological process, GO:0001817)
- LTF: involved in, ISS

regulation of cytokine production involved in inflammatory response (biological process, GO:1900015)
- LEP: involved in, ISS

regulation of dopamine metabolic process (biological process, GO:0042053)
- HTR1A: involved in, ISS

regulation of endothelial cell proliferation (biological process, GO:0001936)
- LEP: involved in, ISS

regulation of epithelial to mesenchymal transition (biological process, GO:0010717)
- QKI: involved in, ISS

regulation of fertilization (biological process, GO:0080154)
- RNASE10: involved in, ISS

regulation of follicle-stimulating hormone secretion (biological process, GO:0046880)
- INHBA: involved in, ISS

regulation of glomerular filtration (biological process, GO:0003093)
- PTPRO: involved in, ISS

regulation of glucagon secretion (biological process, GO:0070092)
- IL6: involved in, ISS

regulation of glycogen biosynthetic process (biological process, GO:0005979)
- INPP5K: involved in, ISS

regulation of hair cycle (biological process, GO:0042634)
- BMAL1: involved in, ISS

regulation of hormone secretion (biological process, GO:0046883)
- ANXA1: involved in, ISS

regulation of inflammatory response (biological process, GO:0050727)
- PTGES: involved in, ISS
- ANXA1: involved in, ISS
- CASP1: involved in, ISS

regulation of insulin secretion (biological process, GO:0050796)
- CCL5: involved in, ISS
- TFAP2B: involved in, ISS
- IL6: involved in, ISS
- BMAL1: involved in, ISS

regulation of integrin-mediated signaling pathway (biological process, GO:2001044)
- TIMP1: involved in, ISS

regulation of interleukin-1 beta production (biological process, GO:0032651)
- F2R: involved in, ISS

regulation of interleukin-1 production (biological process, GO:0032652)
- ANXA1: involved in, ISS

regulation of intracellular pH (biological process, GO:0051453)
- SLC9A9: involved in, IDA PMID:33118634

regulation of lamellipodium morphogenesis (biological process, GO:2000392)
- CD44: involved in, ISS

regulation of leukocyte migration (biological process, GO:0002685)
- ANXA1: involved in, ISS

regulation of mRNA splicing, via spliceosome (biological process, GO:0048024)
- QKI: involved in, ISS

regulation of multicellular organism growth (biological process, GO:0040014)
- MBD5: involved in, ISS

regulation of muscle cell differentiation (biological process, GO:0051147)
- IGF2: involved in, ISS

regulation of natural killer cell activation (biological process, GO:0032814)
- LEP: involved in, ISS

regulation of natural killer cell mediated cytotoxicity (biological process, GO:0042269)
- LEP: involved in, ISS

regulation of natural killer cell proliferation (biological process, GO:0032817)
- LEP: involved in, ISS

regulation of neurogenesis (biological process, GO:0050767)
- HMGB2: involved in, ISS
- BMAL1: involved in, ISS

regulation of neuroinflammatory response (biological process, GO:0150077)
- PTGS2: involved in, ISS

regulation of neutrophil mediated cytotoxicity (biological process, GO:0070948)
- DNASE1: involved in, ISS PMID:29191910

regulation of nitric-oxide synthase activity (biological process, GO:0050999)
- LEP: involved in, ISS

regulation of postsynaptic density protein 95 clustering (biological process, GO:1902897)
- CRIPT: involved in, ISS

regulation of pro-B cell differentiation (biological process, GO:2000973)
- FNIP1: involved in, ISS

regulation of protein localization to cell surface (biological process, GO:2000008)
- CTNNB1: involved in, ISS

regulation of ribonuclease activity (biological process, GO:0060700)
- Oas1: involved in, ISS

regulation of sensory perception of pain (biological process, GO:0051930)
- B1AB88: involved in, ISS
- ACP3: involved in, ISS (part of detection of temperature stimulus involved in sensory perception of pain)

regulation of serotonin secretion (biological process, GO:0014062)
- HTR1A: involved in, ISS

regulation of signaling receptor activity (biological process, GO:0010469)
- CGA: involved in, ISS

regulation of skeletal muscle contraction by action potential (biological process, GO:0100001)
- SCN4A: involved in, ISS

regulation of smooth muscle cell proliferation (biological process, GO:0048660)
- CTNNB1: involved in, ISS

regulation of sodium ion transport (biological process, GO:0002028)
- ATP1A1: involved in, ISS

regulation of stem cell proliferation (biological process, GO:0072091)
- HMGB2: involved in, ISS

regulation of systemic arterial blood pressure by renin-angiotensin (biological process, GO:0003081)
- ENPEP: involved in, ISS

regulation of systemic arterial blood pressure mediated by a chemical signal (biological process, GO:0003044)
- SLC2A5: involved in, ISS

regulation of telomere maintenance (biological process, GO:0032204)
- MYC: involved in, ISS

regulation of testosterone biosynthetic process (biological process, GO:2000224)
- BGLAP: involved in, ISS

regulation of thalamus size (biological process, GO:0090067)
- SLC6A4 (Transporter): involved in, ISS
- 5HTT (Transporter): involved in, ISS

regulation of transcription by RNA polymerase II (biological process, GO:0006357)
- INHBA: involved in, ISS
- SOD2: involved in, ISS
- TFAP2B: involved in, ISS

regulation of transforming growth factor beta2 production (biological process, GO:0032909)
- TGFB2: involved in, ISS

regulation of tumor necrosis factor production (biological process, GO:0032680)
- LTF: involved in, ISS

regulation of type B pancreatic cell development (biological process, GO:2000074)
- BMAL1: involved in, ISS

regulation of type II interferon production (biological process, GO:0032649)
- RIPK3: involved in, ISS

regulatory ncRNA-mediated gene silencing (biological process, GO:0031047)
- FKBP6: involved in, ISS

release of sequestered calcium ion into cytosol (biological process, GO:0051209)
- F2R: involved in, ISS
- PLCG2: involved in, ISS

release of sequestered calcium ion into cytosol by sarcoplasmic reticulum (biological process, GO:0014808)
- B1AB88: involved in, ISS

removal of superoxide radicals (biological process, GO:0019430)
- MB: involved in, ISS
- MT3: involved in, ISS
- SOD1: involved in, ISS

renal tubular secretion (biological process, GO:0097254)
- SLC22A6: involved in, ISS

renal tubule morphogenesis (biological process, GO:0061333)
- MTSS1: involved in, ISS

renal water absorption (biological process, GO:0070295)
- Q8HZJ3: involved in, ISS
- HYAL3: involved in, ISS

replicative senescence (biological process, GO:0090399)
- PLA2R1: involved in, ISS
- MME: involved in, ISS

respiratory chain complex IV assembly (biological process, GO:0008535)
- MT-CO3: involved in, ISS

respiratory electron transport chain (biological process, GO:0022904)
- PPARGC1A: involved in, ISS

response to activity (biological process, GO:0014823)
- IL6: involved in, ISS

response to antibiotic (biological process, GO:0046677)
- HSP90AA1: involved in, ISS
- HYAL3: involved in, ISS

response to axon injury (biological process, GO:0048678)
- DPYSL3: involved in, ISS
- APOD: involved in, ISS

response to cholesterol (biological process, GO:0070723)
- TGFB1: involved in, ISS
- B1AB88: involved in, ISS
- E0A923: involved in, ISS

response to cold (biological process, GO:0009409)
- HSP90AA1: involved in, ISS
- K9K3I2 (60 kDa heat shock protein, mitochondrial): involved in, ISS
- HSPD1 (60 kDa heat shock protein, mitochondrial): involved in, ISS

response to copper ion (biological process, GO:0046688)
- IL1A: involved in, ISS

response to endoplasmic reticulum stress (biological process, GO:0034976)
- CFTR: involved in, ISS

response to estradiol (biological process, GO:0032355)
- TGFB1: involved in, ISS
- E0A923: involved in, ISS
- CTNNB1: involved in, ISS

response to external biotic stimulus (biological process, GO:0043207)
- OXT: involved in, ISS

response to food (biological process, GO:0032094)
- OXT: involved in, ISS

response to fructose (biological process, GO:0009750)
- SLC2A5: involved in, ISS

response to glucocorticoid (biological process, GO:0051384)
- IL10: involved in, ISS

response to glucose (biological process, GO:0009749)
- LPL: involved in, ISS

response to growth hormone (biological process, GO:0060416)
- IGFBP5 (Insulin-like growth factor-binding protein 5): involved in, ISS
- AKT1 (RAC-alpha serine/threonine-protein kinase): involved in, ISS
- IGFBP-5 (IGFBP N-terminal domain-containing protein): involved in, ISS

response to heat (biological process, GO:0009408)
- HSP90AA1: involved in, ISS
- CKM: involved in, ISS
- PSIP1: involved in, ISS

response to hypoxia (biological process, GO:0001666)
- VEGFA: involved in, ISS
- TGFB3: involved in, ISS
- MT3: involved in, ISS

response to insulin (biological process, GO:0032868)
- IGFBP-2: involved in, ISS
- IGFBP-3: involved in, ISS

response to insulin-like growth factor stimulus (biological process, GO:1990418)
- AKT1: involved in, ISS

response to light stimulus (biological process, GO:0009416)
- GNAT1: involved in, ISS (part of pinealocyte; part of pineal body)

response to lipopolysaccharide (biological process, GO:0032496)
- F2R: involved in, ISS
- HMGB2: involved in, ISS

response to mechanical stimulus (biological process, GO:0009612)
- OXT: involved in, ISS

response to misfolded protein (biological process, GO:0051788)
- CLU: involved in, ISS

response to molecule of bacterial origin (biological process, GO:0002237)
- IL10: involved in, ISS

response to muscle activity (biological process, GO:0014850)
- CAPN3: involved in, ISS
- PPARGC1A: involved in, ISS

response to oxidative stress (biological process, GO:0006979)
- PSIP1: involved in, ISS

response to progesterone (biological process, GO:0032570)
- TGFB1: involved in, ISS
- E0A923: involved in, ISS
- TGFB3: involved in, ISS
- TGFB2: involved in, ISS

response to radiation (biological process, GO:0009314)
- TXN: involved in, ISS

response to reactive oxygen species (biological process, GO:0000302)
- HYAL3: involved in, ISS
- APOD: involved in, ISS

response to retinoic acid (biological process, GO:0032526)
- F7BJD8: involved in, ISS

response to testosterone (biological process, GO:0033574)
- NKX3-1: involved in, ISS

response to thyroid hormone (biological process, GO:0097066)
- HPN: involved in, ISS

response to toxic substance (biological process, GO:0009636)
- B1AB88: involved in, ISS

response to virus (biological process, GO:0009615)
- HYAL3: involved in, ISS in interaction with taxon 11746

response to wounding (biological process, GO:0009611)
- F2R: involved in, ISS
- TGFB1: involved in, ISS
- E0A923: involved in, ISS
- TGFB2: involved in, ISS

response to xenobiotic stimulus (biological process, GO:0009410)
- PTPRM: involved in, ISS

retina layer formation (biological process, GO:0010842)
- PTPRM: involved in, ISS

retinal ganglion cell axon guidance (biological process, GO:0031290)
- PTPRM: involved in, ISS

retinoid metabolic process (biological process, GO:0001523)
- ALDH1A1: involved in, ISS

retrograde transport, endosome to Golgi (biological process, GO:0042147)
- ARL1: involved in, ISS

roof of mouth development (biological process, GO:0060021)
- INHBA: involved in, ISS

ruffle assembly (biological process, GO:0097178)
- INPP5K: involved in, ISS
- AIF1: involved in, ISS

salivary gland development (biological process, GO:0007431)
- NKX3-1: involved in, ISS

salivary gland morphogenesis (biological process, GO:0007435)
- TGFB1: involved in, ISS
- E0A923: involved in, ISS
- TGFB3: involved in, ISS
- TGFB2: involved in, ISS

sarcomere organization (biological process, GO:0045214)
- CAPN3: involved in, ISS
- ACTN1: involved in, ISS (occurs in skeletal muscle myoblast)

secretion by cell (biological process, GO:0032940)
- TYRO3: involved in, ISS

self proteolysis (biological process, GO:0097264)
- CAPN3: involved in, ISS

semaphorin-plexin signaling pathway (biological process, GO:0071526)
- MET: involved in, ISS

sensory perception of pain (biological process, GO:0019233)
- MME: involved in, ISS
- CCL2: involved in, ISS

sensory perception of sound (biological process, GO:0007605)
- MYH1 (Myosin-1): involved in, ISS

serotonin metabolic process (biological process, GO:0042428)
- HTR1A: involved in, ISS

serotonin receptor signaling pathway (biological process, GO:0007210)
- HTR1A: involved in, ISS

sex determination (biological process, GO:0007530)
- NR5A1: involved in, ISS

sexual reproduction (biological process, GO:0019953)
- LEP: involved in, ISS

signal transduction (biological process, GO:0007165)
- TGFB2: involved in, ISS
- PTPRM: involved in, ISS
- RGS1: involved in, ISS

signaling (biological process, GO:0023052)
- B1AB88: involved in, ISS
- TGFB2: involved in, ISS

skeletal muscle fiber development (biological process, GO:0048741)
- ACTN1: involved in, ISS (occurs in skeletal muscle myoblast)
- CAV2: involved in, ISS
- MSTN: involved in, IMP PMID:23349635

skeletal muscle satellite cell migration (biological process, GO:1902766)
- K9K4D8 (Transforming protein RhoA-like protein): involved in, ISS
- RHOC (Rho-related GTP-binding protein RhoC): involved in, ISS

slit diaphragm assembly (biological process, GO:0036060)
- PTPRO: involved in, ISS

sodium ion transmembrane transport (biological process, GO:0035725)
- SLC9A9: involved in, IDA PMID:33118634
- SCN4A: involved in, ISS

sperm capacitation (biological process, GO:0048240)
- CFTR: involved in, ISS

spermatogenesis (biological process, GO:0007283)
- FKBP6: involved in, ISS
- TYRO3: involved in, ISS
- ASZ1: involved in, ISS
- P15342: involved in, ISS
- CRISP3: involved in, NAS PMID:12459257
- BMAL1: involved in, ISS

spleen development (biological process, GO:0048536)
- RIPK3: involved in, ISS

spliceosome-depend formation of circular RNA (biological process, GO:0160091)
- QKI: involved in, ISS

sprouting angiogenesis (biological process, GO:0002040)
- RAMP2: involved in, ISS

steroid metabolic process (biological process, GO:0008202)
- CYP17A1: involved in, ISS

substrate adhesion-dependent cell spreading (biological process, GO:0034446)
- TYRO3: involved in, ISS

sulfate transmembrane transport (biological process, GO:1902358)
- SLC26A2: involved in, ISS

superoxide metabolic process (biological process, GO:0006801)
- SOD2: involved in, ISS
- Q9BDH6: involved in, ISS

surfactant homeostasis (biological process, GO:0043129)
- NAPSA: involved in, ISS
- LATH (Latherin): involved in, IDA PMID:3753435
- F7BJD8: involved in, ISS

symbiont entry into host cell (biological process, GO:0046718)
- HYAL3: involved in, ISS

sympathetic nervous system development (biological process, GO:0048485)
- TFAP2B: involved in, ISS

telencephalon development (biological process, GO:0021537)
- BMP2: involved in, ISS

temperature homeostasis (biological process, GO:0001659)
- LATH: involved in, IDA PMID:3753435

tendon cell differentiation (biological process, GO:0035990)
- Scx: involved in, ISS

tendon development (biological process, GO:0035989)
- Scx: involved in, ISS

tendon formation (biological process, GO:0035992)
- Scx: involved in, ISS

thiamine metabolic process (biological process, GO:0006772)
- ACP3: involved in, ISS

thrombin-activated receptor signaling pathway (biological process, GO:0070493)
- F2R: involved in, ISS
- A2T0Y1: involved in, ISS

thymus development (biological process, GO:0048538)
- RIPK3: involved in, ISS

thyroid hormone receptor signaling pathway (biological process, GO:0002154)
- MED1: involved in, ISS

tissue homeostasis (biological process, GO:0001894)
- CD34: involved in, ISS
- Scx: involved in, ISS (occurs in connective tissue)

tissue regeneration (biological process, GO:0042246)
- APOD: involved in, ISS

toxin metabolic process (biological process, GO:0009404)
- ARL1: involved in, ISS

transepithelial water transport (biological process, GO:0035377)
- CFTR: involved in, ISS

transferrin transport (biological process, GO:0033572)
- TFRC: involved in, ISS

transforming growth factor beta receptor signaling pathway (biological process, GO:0007179)
- TGFB1: involved in, ISS
- E0A923: involved in, ISS
- TGFB3: involved in, ISS
- TGFB2: involved in, ISS
- A2T0Y1: involved in, ISS

translational elongation (biological process, GO:0006414)
- EEF1A1: involved in, ISS

transmembrane transport (biological process, GO:0055085)
- SLC22A6: involved in, ISS

transmission of nerve impulse (biological process, GO:0019226)
- DMRT3: involved in, ISS PMID:22932389

transposable element silencing (biological process, GO:0010526)
- ASZ1: involved in, ISS

transposable element silencing by piRNA-mediated DNA methylation (biological process, GO:0141196)
- FKBP6: involved in, ISS

tube formation (biological process, GO:0035148)
- VEGFA: involved in, ISS

tumor necrosis factor-mediated signaling pathway (biological process, GO:0033209)
- STAT1: involved in, ISS

type B pancreatic cell proliferation (biological process, GO:0044342)
- BGLAP: involved in, ISS

type II interferon-mediated signaling pathway (biological process, GO:0060333)
- STAT1: involved in, ISS

vascular associated smooth muscle cell development (biological process, GO:0097084)
- RAMP2: involved in, ISS

vascular associated smooth muscle cell differentiation (biological process, GO:0035886)
- QKI: involved in, ISS

vascular endothelial growth factor production (biological process, GO:0010573)
- TNF: involved in, ISS
- IL1B: involved in, ISS
- IL6: involved in, ISS

vascular endothelial growth factor receptor signaling pathway (biological process, GO:0048010)
- VEGFA: involved in, ISS
- SULF1: involved in, ISS

ventral spinal cord interneuron specification (biological process, GO:0021521)
- DMRT3: involved in, ISS PMID:22932389

vesicle fusion (biological process, GO:0006906)
- CAV2: involved in, ISS PMID:12743374

vesicle-mediated transport (biological process, GO:0016192)
- AHI1: involved in, ISS
- F6QQS4: involved in, ISS

water transport (biological process, GO:0006833)
- AQP2: involved in, ISS

wound healing (biological process, GO:0042060)
- Q8MKB4: involved in, ISS
- PAK1: involved in, ISS

wound healing, spreading of cells (biological process, GO:0044319)
- K9K4D8: involved in, ISS
- RHOC: involved in, ISS
- CD44: involved in, ISS

zinc ion transport (biological process, GO:0006829)
- MT3: involved in, ISS

zymogen activation (biological process, GO:0031638)
- F7BJD8: involved in, ISS
